# adipose-derived stem cell

Organism: Homo sapiens
Source: Harmonizome dataset TISSUES Text-mining Tissue Protein Expression Evidence Scores
Set type: tissue
Association: protein-tissue associations from automated text-mining of biomedical literature
Measurement: association by text-mining

Most adult stem cells are lineage-restricted (multipotent) and are generally referred to by their tissue origin e.g. adipose-derived stem cell. (BRENDA Tissue and Enzyme Source Ontology, BTO_0005198)

Genes (161):
BMP2, ACAN, THY1, CD44, BGLAP, HBA1, HBA2, CD34, RUNX2, SOX9, ALPL, FGF2, ALPG, ALPP, ZNF467, VEGFA, BMP6, NES, SPP1, NANOG, BDNF, SOX2, DPPA5, VWF, PPARG,
SMTN, MCAM, CDCA5, FABP4, GFAP, SP7, SPARC, KERA, BMP7, COL2A1, NGFR, UPK2, CDCA7, BCL2L13, VCAM1, KLF4, TGFB1, NGF, PLCL1, CXCL12, TSPO, HEY1, MYL7, GATA4, GJA1,
UPK1A, MIR210, CDH5, COL1A1, UTF1, GDNF, BMP4, GDF5, TLCD3A, COMP, AKT1, LEP, FN1, KDR, NOX4, TGFB3, WNT5B, SMAD9, IGF1, FGF1, HMGA2, PTPN2, INS, SOX5, IER2,
PUM2, COL10A1, PDLIM4, EIF3M, MIR31, DPPA4, WNT5A, PDXK, TAGLN, NOS3, DPPA2, TNNI3, FLT1, ANGPT1, CBX7, MIR130B, MMP1, TNNT2, NOG, PRR4, TAF15, ISCU, MIRLET7E, ACSL1, NAGPA,
CDC45, SOX6, ANXA5, GPD1, PROM1, MEF2C, KRT13, CPEB1, ESRP1, CASP3, MYH11, TCF4, FZD9, NKX3-1, SLC23A2, KRT10, IVL, COL3A1, MYOD1, HLA-C, SFRP2, SMAD5, DLX5, FGF7, ATF5,
MYL12B, GDF3, FLG, OGN, ISL1, MIR27B, UCP1, NRN1, NELL1, KRT19, ALB, IBSP, LPL, IFT88, DLL4, INTS11, WNT3A, NOTCH2NLA, PPARGC1A, NOTCH2, DCN, CCND1, POU5F1, MSX2, ELAVL3,
MIA, ERV3-1, MYBL1, GATA6, NCF4, TNMD, MMP2, DKK2, PPARA, PZP, NR2F1
